Set: Zika virus anchored capsid protein C (gene: flavivirus polyprotein)
Species: Homo sapiens
Database: Enrichr library Virus-Host PPI P-HIPSTer 2020
Set type: human proteins that interact, or are predicted to interact, with a virus or viral protein
Resource: http://phipster.org/

Genes (33):
ANKRD52, ANXA11, ANXA2, ANXA7, APP, BAG3, CDKN2A, CTNNB1, CUL1, CUL3, EP300, ESR1, GRIN3A, H2BC21, H3-3A, H3-5, H4C1, HSPA5, HSPA8, ILK, ING2, MSN, NFKB1, PSMD1, RABGGTA,
SNX1, SNX6, STAT3, SUMO2, TAP1, UBC, UBD, VARS1
